# SMC3 (part 3 of 4)

Organism: Homo sapiens
Source: Harmonizome dataset ENCODE Transcription Factor Targets
Set type: transcription factor
Association: target gene-transcription factor associations by binding of transcription factor near transcription start site of gene
Measurement: transcription factor DNA-binding by ChIP-seq

structural maintenance of chromosomes 3. This gene belongs to the SMC3 subfamily of SMC proteins. The encoded protein occurs in certain cell types as either an intracellular, nuclear protein or a secreted protein. The nuclear form, known as structural maintenance of chromosomes 3, is a component of the multimeric cohesin complex that holds together sister chromatids during mitosis, enabling proper chromosome segregation. Post-translational modification of the encoded protein by the addition of chondroitin sulfate chains gives rise to the secreted proteoglycan bamacan, an abundant basement membrane protein. [provided by RefSeq, Jul 2008] (NCBI Entrez Gene Database, 9126)

Genes, continued:
OSMR, REL, ITPA, ECHDC2, MRPL15, KDM5C, METTL1, HAPSTR1, INTS5, OR2A25, ME1, PHF13, PABPC4L, RASEF, FOXN3, IP6K3, RAB39B, NOM1, ANKRD42, FLRT2, ERICH6B, RHEX, ARRDC1, ACAD8, ARMC12,
DNAAF9, HMCN1, CRK, ABCB6, PNKP, PEX14, POLR2L, CAV1, MIR30E, ANKRD13C, NME2, EVI5L, LIME1, LRPAP1, NIPSNAP1, PROC, PSG9, KLF10, C1orf159, FZD1, ITGB8, BCAR3, CRYZ, C10orf88, MRPL2,
PIGN, PSME1, CYLD, IPO11, KLHL23, RAVER1, PROKR1, NHSL1-AS1, MCRIP2, ABCA12, ABCB9, VPS26C, ADCY6, LHX2, GDF11, RBX1, ECE2, MTX2, GLDC, CEP290, AP3S2, PIP5K1B, MIR542, INHA, SACK1D,
FBXW4, GSK3A, ATRIP, HDAC3, PRLR, HOXC11, PPP1R42, ANP32E, PLD6, PRM1, GALNT16, MACF1, ACTC1, MIR3652, LINC00254, NCAPD3, MKRN1, NAA15, LAT2, MBTD1, CIDEB, MIR3913-2, RBM25, EXOC7, BARD1,
DGKH, H2AC13, ACIN1, EIF2S2, ERH, ATOX1, ITIH1, MAD1L1, PON3, FZD7, C1orf116, CYTH1, CRYBB3, HSD17B12, ATM, LSM7, DOK3, MIS18BP1, EFCAB6, KAT2B, PACSIN1, HES4, RNF217-AS1, MTNAP1, NT5DC3,
ATP6V0A2, PMVK, GNPAT, NGEF, GFM2, POLR1B, PRAME, H2BC12, LSM14B, WASHC2A, MTF2, DDX49, CLASP1, IL27, HBEGF, PAK4, FOXO4, PPM1L, PTP4A1, AK9, ATP5F1E, GOLGB1, CDKN1C, F2, POP1,
RBM34, C2CD4A, ATP13A1, BIRC5, DDIT3, LHX8, DICER1, CELSR3, CXCR4, H2AC21, EHD4, BCL7C, KDSR, DDO, ARMC5, EIF2B2, CATSPERG, CIAO1, GTSE1, MTCP1, RASAL3, PAQR3, MARS1, DEFB1, F2R,
CAMK1, PCIF1, GCH1, HTR2A, ERO1B, KLRB1, PCK2, OSBPL9, BPNT1, MAN1B1, LYPLA1, RAPGEFL1, CMAS, MIR3660, BTBD10, PDLIM5, HIGD2A, NRG2, PFKFB2, LINC00160, KBTBD6, FNIP1, ASB18, LINC00207, GTF2IRD2B,
C1RL, PCDHGA2, PHKA1, COL14A1, CTBS, PARK7, ADK, CIC, ENDOV, PRDM15, KDM2B, RAB36, PIP5K1C, RBM5, PLK2, ARL10, ISCA1, CSK, NSUN2, DHFR, PGLYRP2, CYRIB, ANGPTL5, ANXA3, PSMD13,
CDC25A, PIGQ, MOK, PGM2, P2RX6, KNG1, NTRK3, CEMIP, CCDC121, RLN3, ELOVL5, MIR423, ITPK1, LIX1, MIR3155B, CWC25, MED30, RBL1, ELK1, PIN4, ESYT2, HSPH1, KCNA1, CRYL1, COG7,
PARS2, IMMP2L, LOC100630923, ANKRD52, RAD9A, FBXO40, BECN1, GPR142, NEK1, KLB, ADPRS, LINC00226, PLA2G2E, ABCA1, MIR4266, PGAM5, ARID4A, EPRS1, FUT5, CHAT, MRPS28, SMIM45, DKK1, C1QTNF3, CENPQ,
FAM216A, MSH6, PHYHIPL, HACL2, MIR3175, MNDA, GGN, MED21, ICA1, AURKA, FAM184A, RBM11, PPM1N, DHRS1, RALGAPB, MYRIP, RNASE4, DDX19B, CEP97, CTTNBP2NL, OAF, NXPE4, KIF26A, ANKRD54, FGF18,
RHBDF1, PUM1, GOLGA8A, KDELR1, ALKBH2, MAP9, APP, PRDM16, PTTG1IP, RAB3B, ANKRD9, AP1G1, NCKAP5, PLCD3, MIR3158-1, IGF2BP2, PPHLN1, CBX3, PRR5-ARHGAP8, RCAN3, CCDC146, RABGAP1L, LINC00229, MIR4739, PLXNB2,
AFAP1L2, HOMER1, GATA3, PLGRKT, LOC728730, IPO4, ELP4, FTO, MRPL23-AS1, ETV4, HLCS, PLXNA2, CASKIN2, BHLHE22, RNF139, AQP3, PAM, MRPL13, PARPBP, ANGEL1, INKA1, LPA, MATN2, IGFL4, ENKUR,
DPP8, RBM14, CARMIL1, CA9, PRADC1, LINC00336, IL27RA, NASP, CDC14A, PALB2, CFP, CCNG1, FABP5, H2BC9, MIR3621, NKD2, CD48, MAP2K1, CCNE1, RNF111, ARL14EP, PGBD4, BKGD, PRKCB, LGALS1,
FNBP1L, ATF7IP, N4BP2L1, PITX3, NPTX1, KCNN1, DAPK2, ARHGAP11B, LIMA1, MAGOHB, ORMDL3, P2RX6P, CDC34, FRK, LOC440040, LYST, PVRIG, CCL20, HSPA14, EDC4, RMC1, CCDC127, CCL16, MORC1, NPHP1,
AGTPBP1, PRRX1, RASIP1, HMGN2, MMP11, DMAC2, MIR4658, COPS5, NTN4, CTC1, LOC100270746, AKR7A2, PITRM1, GIPC1, RGS19, CAVIN3, CD99P1, HLA-DMA, MXD3, RBL2, LRCH3, DMTN, MARK3, PLEKHN1, NOL12,
MSN, OR52B2, PCGF5, NKG7, GXYLT2, H4C9, MIDN, MMS22L, NUDCD2, MIR144, BTBD18, CTCF, NSG1, PIH1D2, ANKS1A, IRAG2, KCNC4, FLNB, CSNK2B, LY6S-AS1, FBXO27, ANLN, ITGB3BP, LLGL2, FNDC3B,
IPO8, HHIPL1, DCTN3, EPPK1, RIC1, MEP1A, HLTF, C9orf152, MRM2, PDP1, CYP11A1, CCDC169-SOHLH2, ODF2, CIRBP, PTPN22, ETHE1, CEBPZ, CHD2, MYO9A, NDUFA6, PWWP2B, FCHSD2, MIR1204, LOC100270804, FUT1,
CAPRIN2, ECH1, HAUS5, ITGB2, IARS1, KATNB1, RMDN1, LOC284632, PYROXD2, QSER1, EOLA2, DNAJC19, TENT4B, APPL1, MIR4529, MSANTD2, NLRP1, PDLIM1, LMNTD1, NOTUM, IL10RB, OXR1, KCTD21, CCDC126, RBM47,
RFC4, AHNAK2, PEAR1, RNF187, METAP1, NUCKS1, RARRES2, NOP14-AS1, COX14, BEX3, BTC, POU3F1, EIF1AX, PHPT1, NNAT, PLA2G4D, EPHX1, KCTD5, CYP26C1, CPNE1, MLLT10, KLK3, CRIM1, HRH1, FAS,
BCAS1, LRCH4, DPAGT1, DOCK8-AS1, LMCD1, FRG1BP, NBPF10, C2orf76, DDX25, NABP1, DTWD2, GPC1, CDCA8, FLVCR1-DT, GFI1B, PIP4K2A, BTNL10P, MED12L, BHLHE40, AGBL5, GHRH, MIR17HG, RNF149, FTSJ3, FMO5,
GLRX5, ANKRD17, ELMOD3, OR2C3, POM121L2, RBP7, LILRA2, FAM187B, ACAD10, MRPL49, ASAH1, SLC60A1, BZW1, CENPE, FSIP2, IVD, CDIN1, ATP5F1B, CD46, CEP72, MFAP3, GALNT2, PSMD10, FAM204A, ADCY10,
PSMB4, DNAH14, PLPPR2, PGAP1, HIP1R, MRPS33, HMBOX1, ANKRD13C-DT, GTF3C6, GUSBP2, MOB3C, GPR55, NUGGC, HMOX2, ATG14, DNAJC17, ARX, MAPKBP1, ITGA9, GABBR1, CASP4, CPED1, MIR451B, ETFB, C19orf25,
MIR567, FMR1, CCT6B, LMO3, COXFA4, NDUFA9, NOMO3, CCDC71, MIR1227, USF3, FBXO15, SHLD2, MIR4423, PDE7A, NUFIP2, PLEKHA8P1, ADAM2, MIR3925, ITGA3, ACBD5, C4orf46, FPGS, DNLZ, ITGB6, ATP5MC3,
PURA, ABHD2, BMF, PCMTD2, ALX1, FAS-AS1, ADGRB3, WDR97, RIOX1, OSBP, MIR25, MIR937, LGMN, CDON, CTTN, PDIA4, AZU1, MIR3609, FUCA1, GPR135, CBY1, EFCAB12, LOC283332, CWC22, IFT20,
DSG2, PRXL2C, LURAP1L, RNF24, BMP8B, KDM3A, NFE2L1, DDX5, RFXANK, APOBEC3F, C2, CREG2, FOXL2NB, HLX, PPM1J, HMX3, AMDHD2, METTL25, ADA, APOC3, RNASEL, EMC4, ARMC2, RBMS3, ATP5PD,
RAC2, CBFA2T2, KIAA0586, FCN3, MIR3130-2, CCT4, L2HGDH, ALDH9A1, GPD1L, PYGO2, OLA1, RGS3, LACTBL1, FHIP2B, C20orf203, HASPIN, PFDN5, OSGIN1, MDN1, OR51M1, PABIR1, GIMAP1-GIMAP5, ANP32A, D2HGDH, GAB1,
CCZ1, LDHAL6A, PIM1, DHX37, BAZ1B, ARID1A, FAM168B, GTF3C5, NPBWR2, POLB, DIDO1, ELAPOR1, DEF6, MIR451A, PSG8, TENT4A, ERI1, BTBD17, NGFR, CCDC59, NR2C2AP, RGS16, PES1, LMBR1L, HOXC6,
CTNNBL1, RAE1, PRIM1, ARHGAP18, MAP10, PRND, C1orf74, CNOT2, CALD1, PPP4R1, CLTB, DCAF4, PPP4R2, MIR200B, GIMAP3P, HAUS6, FREM3, CXCL12, BRINP1, LCA5L, RGS1, ALPK3, GBE1, MCTS1, ASXL2,
ELAVL1, C4orf33, CCDC69, GDF2, MTA3, ITGA10, MSI1, IL18, REX1BD, ERICH1, BMI1, PTGES3, MIR18A, PIR-FIGF, GMNN, ANKRA2, NLRX1, GAREM1, NR1D1, ARHGAP9, PRR13, MIR132, ALDH3A1, CRYBA2, MMP19,
CDR2, TENT2, FAM131A, MIR4491, LRCOL1, ANKRD35, KLHL3, PAN3, FUCA2, LRP2BP, NOG, AKAP14, IFNLR1, H2BC21, RHCG, IFT122, CALY, POLR3GL, AP3S1, CSF2RBP1, AQP11, LOC731424, PACS1, APOF, ACE,
MLKL, AGO1, RCOR2, GPNMB, ERAL1, CAMSAP3, C22orf39, CSRP1, CTDSP2, MIR27A, PLEKHA2, MAPK14, GANAB, COX7C, KIAA1958, NR1H2, POFUT4, MTFMT, NFS1, PRPF6, ERMARD, CFL1P1, ELK3, MOB3A, GSTA1,
KIF24, RABGAP1, FAHD1, CASP10, RCHY1, RFK, CABLES2, PPDPF, FAM89B, FBXO7, DNMBP, FDXR, CDK19, DCTN1, MIR1915, RAVER2, MILR1, CCDC28A, LINC00482, IL36R, DNAJC1, PRDM13, OTUD5, POU2AF3, NR1H3,
HINT1, CIDECP1, POLR2J4, MIR148B, ATAD2B, BOLA2, NEK11, LOC100134368, ARHGDIB, GPT, EGLN1, RNASEH2A, H4C2, CLIP4, CCNB1IP1, MIR3197, PUDP, GABPA, NDUFB7, PLA2G2A, ARMC10, EEF1AKMT2, GPER1, LOC646626, KLHL26,
HSPE1-MOB4, CHD6, COQ9, KLHL7, E2F7, GNB2, PLAAT2, CYB5D1, RAD51C, FAM24B, C20orf141, NCK2, NPFF, AMFR, CHRND, PAFAH1B2, C20orf144, NDUFB11, RAC3, NDUFA1, CSTF1, R3HDM1, MRPL51, LOC729970, ALG9,
PBRM1, GOT1, PALS1, ACOT4, LOC157273, PCDHGB6, GCSH, HMGB1, ALPK2, FGFRL1, ERGIC1, MAP1A, HRH3, CSTL1, ELP3, CDRT15P3, NFKB2, MANSC4, PCSK4, KLF14, PIGG, IL6R, POC1B, FAM168A, LRRC57,
COG1, KCTD9, PRDX4, FBXL18, EPDR1, ERP27, MARK2, KTN1, AP1M1, BICD1, LRRC40, LOC149950, RLIM, ACTL9, LPXN, ACSF2, RECQL4, MIR4697, FOXN4, KCNG3, ERC1, PLD4, ISOC2, MIR4781, DHX38,
RIMS3, CLDN7, CDR2L, OSGIN2, BPI, GCFC2, MIR9-2HG, TAFA4, CTNND1, DENND10P1, AVPR1B, RGS20, C11orf86, MCF2L2, LOC100129046, FGFBP1, IDH1, B3GNT7, CGRRF1, ABHD13, HLF, LIMCH1, FAM124B, REXO1, ITGB1BP1,
RAB39A, BAP1, RBMXL1, CTSV, DYSF, CA5B, CCDC137, MIR3655, PIDD1, MIPEP, PROB1, EGR4, MIR1470, LOC100192426, LINC01549, EPB41L4A-AS1, CD274, FXYD5, AATF, NIBAN3, CLPX, MED27, IL12RB1, PLAAT5, EIF2B4,
TWNK, HP1BP3, AAR2, CCDC181, GUCY1A1, MRPL58, MAEL, SLIRP-OT1, GIMAP5, ATG2B, ABHD18, GPRC5C, PGM1, NDUFB3, PRRT2, DONSON, CHIC2, PALLD, AP3B2, COX8A, MAML2, CTNS, PDXP, CCDC40, CENPF,
PLSCR5, AP5M1, HMGN3, G3BP2, GABARAPL2, HYOU1, CES4A, PYCARD, B9D2, ALG2, ARFGEF3, MS4A3, H2BC26, DSCR8, FHIP2A, CST3, DPP9, C19orf44, RHOH, FAP, PCSK9, RNF121, HSPB1, NRBF2, ASB3,
MAP3K6, LOC100288846, DRC12, OLFM2, EMILIN2, PCDHB4, GOSR1, GMPS, MMP10, LOC400548, GRN, CRIP2, COL27A1, ECM1, ARHGAP19-SLIT1, PRKAG3, MAP3K10, MYPOP, NSA2, ECSIT, KLHL9, NCOR1, CHPF2, LARP6, IRAK4,
KRIT1, ERCC4, PRCP, POLR2A, PSMB6, MIR122, CENPK, ADH5, HARBI1, CARS2, AMD1, CSF1, LOC100128164, CHD1, ARTN, H2AC25, PRKCSH, NR2C1, GLT8D2, PSMF1, GAPVD1, ONECUT2, PLGLA, LINC00593, PTPRU,
LINS1, PCDHGB7, PTPRCAP, IL2RB, MAGI2-AS3, ASCC2, IDUA, C1QL3, DRG2, ANKRD33B, CEP170B, MSL2, CTDNEP1, KLF15, COQ8A, AMPD3, HDAC10, LINC00494, RGS7, MNX1, RER1, CCDC149, PPP2R1B, LRG1, MTFR1L,
LOC727896, ARG2, APOM, LTBR, MMEL1, NOTCH1, BAK1, C15orf61, CD24, CHD1L, HDAC6, MIR4453, MIR4651, GRM4, PRR14, RHOV, CBX6, HOTAIR, BANK1, GPKOW, CEP68, C9orf40, RNF114, CKAP2L, CCL15,
PIGP, KAZALD1, MAT2A, PSG10P, AFMID, LOC100288842, CRY1, LOC100507194, BORA, PPL, MOB2, BCS1L, RAB33B, CNTNAP4, ACLY, MIR4721, FCRL5, LAMC1, LRRC73, ATP9A, RFESD, DDRGK1, BCKDHA, BLOC1S4, DOCK7,
CENPM, INTS12, EIF2B3, OTUB2, INTU, RCVRN, CAMK2A, MAGEH1, ACCSL, ACTN4, DEDD2, EZH2, PPP1CB, ATG4D, MRGBP, LINC00574, FER, CTSB, BEST1, APOBEC3C, BTBD7, RAB24, LMF2, MTX1, GPRASP2,
CHST12, EI24, ESS2, MIR22, OTOS, MRPL36, ODF2L, PRKAB1, MAN2A1, PMS2P4, DUSP23, KIF13B, CSNK1G1, KCNQ4, MAMDC4, BOLA3-DT, RNF31, MIR4505, RCC2, NXPE3, IL38, MAN1C1, HMBS, JRKL, GLOD4,
GLRA2, GALNS, PPP1R3C, EREG, LBX2, CIRBP-AS1, MIR574, NUDT18, LINC02897, DNMT1, CNOT7, CD68, C1orf122, ADCY3, NPM1, H1-8, RFXAP, LAS1L, NFATC2IP, CAST, DCLK2, NUPR2, CD2AP, PPARGC1B, NICN1,
PSMB1, NKD1, ATXN1L, GPR155, LOC344967, LDOC1, DNAJA2, MAPKAPK5-AS1, DLX3, INTS11, LOC100505715, CAND1, PRSS36, GNG12, HSD52, CCIN, PRELID1, PPM1E, PLSCR4, CARD19, CHAC2, DISC1, ELMOD2, RAET1E, POLR2M,
HECW2, CCDC71L, GOLPH3L, PRKD3, ATP5PO, MIR3065, ARHGEF1, MIR3185, FIGLA, ASL, LRBA, LRRC4, CCR4, CATSPERT, ANG, FARS2, FZR1, CERS6, RECQL, DPY19L1, PLPP5, ABCC4, BLOC1S2, KEL, CCDC97,
NDUFB9, DCUN1D1, RIOK1, C6orf118, BABAM2, RETREG3, MAFA, MIR3202-2, GPR162, SLF2, DCUN1D5, MYCL, MUC1, DHRS11, MYO6, PRSS38, RUSF1, ASXL1, GP9, CLN5, INSYN2B, ILKAP, MIR7-3HG, BAG3, CC2D2B,
ADRM1, NRM, CCT3, HRK, LAMB1, FCHSD1, EFR3B, ELP2, GDPD5, MIR1343, GALNT12, CCDC144CP, GPR107, EIF2AK3, PLEKHA3, RHBDL3, EIF5A, CEP85L, AKR1B15, ARHGAP21, HEBP1, CXCR1, MCEE, FCRLA, CLBA1,
GPR183, LOC100288814, COPB2, HIF1A, DCPS, PPP2R2A, PRSS41, RESF1, ANKEF1, HADHB, PHOSPHO1, NDRG1, PPP1R12A, LTN1, MAP2, DNAJC27, MIR1293, CIAPIN1, PLEKHA1, CARD9, PSTK, DZANK1, MCOLN1, SAXO4, LDLRAD1,
ELANE, EVL, FBXO16, PRSS12, PIR, PLEKHB2, GOSR2, LTAP1, PRRT1, MEX3B, LRPPRC, FXN, CRABP2, LOC730668, ATP8B3, KIF26B, H3C3, NAP1L4, DCAF10, LRTOMT, KCNB1, CLU, KMT2B, BRK1, NUCB1,
CYP1A1, HECTD1, KRT222, MOSPD2, H1-9P, LIMD2, KDM4C, LOC391322, H2AX, NHLRC2, PARP15, KLHL29, CLTA, PTGES2, PIM3, MAGEA12, HES3, COL6A4P1, ERC2-IT1, NR2F1, PCDHGA9, PRICKLE3, GIT2, MAPKAPK3, CAPS2,
BET1, MRPL42, MAPK13, CCDC112, FBXO2, DNAJC14, BRWD3, LOC100505795, ACOT13, GTF3C1, PDGFRL, DSCR4, DUS3L, PIK3C2B, ARHGEF17, MIR3945, SLEAR, FEZ2, BANF2, LOC152225, CDK17, DDX21, PTMS, FABP12, FLJ36777,
LIPT1, DNM1, CADM1, MAZ, MIR4782, RNF166, ACCS, SLC66A2, B3GALT4, POU2F2, KCNJ8, H2AC17, IPO9, PSMC2, HSPA9, AFDN, NR2F6, OAZ1, CMC1, FAM120C, MIR942, P2RY13, LRFN4, CSNK2A1, LHFPL2,
NUTF2, PTER, NUDT22, RAB13, PRKCE, ANKRD18A, PLK1, PRRG2, AHSA1, FSTL3, MSC, TLNRD1, MIR1324, COPS4, PAQR8, TSLIG2, EXOSC3, OLFML2A, PITPNB, BTG2, GCC2, DCBLD2, POLR1A, EFHD2, CIRSR,
CDHR2, RBPJL, NCOA4, FOXH1, TAFA2, RAB27A, PDE4DIP, GPC3, CBLC, GCLC, CRTC1, LOC100505767, C4orf51, MTMR4, COL12A1, GIPR, OSBPL6, NALF1, LSP1, SNHG28, DMWD, ESAM, HAPLN3, KLHDC10, CD109,
MT1E, MIR101-2, MYO18A, CAD, SNHG32, ANKRD20A1, CCL25, ATP13A2, MYO3B, MLLT11, CHCHD5, KHDRBS3, BRMS1, MIR601, MRPL4, EPHB4, GEMIN2, MRPL12, GAS1, LOC100129361, RANBP9, MIR1238, NPHP3-AS1, ILF3, IKBKG,
LIG3, DFFB, EVPLL, MIR4732, MAFF, ATP6V0CP3, LRRC71, RALA, CPLANE1, LOC100131289, LOC102723545, ELOVL6, PPP3CB, LAMTOR5, DLG1, BTN1A1, MZT2B, HOXA13, GSDMB, MICAL2, LOC440434, DCLK3, MRPS25, PPP1R12C, PDZK1IP1,
CTDSP1, ATP2A3, CCL26, LOC100130357, ACSM5, ATPAF2, LRSAM1, HEXIM1, PRL, OSGEPL1, MAP2K5, PSMD6, IFT22, COX4I1, DMRTC1B, PTPRN2, PIM2, LOC440461, ENTPD3-AS1, LMOD3, NCAPG2, MIR1539, PEX10, NFKBIA, CNN2,
GALP, AGBL2, GPR20, NOS1AP, FBLN7, MFSD6, GPALPP1, MRPL37, LIPT2, DESI1, GORAB, JAK1, DCAF16, LINC00486, KIF15, POLD1, AGPS, G6PD, BCL9L, MORF4L2, OR4K2, CLEC11A, PJA1, RASA2, GAK,
PNN, CHDH, PAPOLG, MSL3B, KIAA1671, APEH, ICAM5, HSPBP1, GPHRA, LOC100422737, NSDHL, GSDME, HSDL2, BMP6, HEXB, PHAF1, IRAG1-AS1, CMC2, FUNDC2, H2AC19, MIR935, MIB1, C22orf31, AGRN, LRRC75B,
GALNT5, RND1, NCK1, PGGT1B, DPP3, ELOVL2, ANKRD33, CHPF, GZF1, CHMP1A, ATP6V1A, BBS9, ARIH1, CNFN, PAFAH1B3, POLR2E, ESM1, KLC1, NPRL3, SPACA9, PPP6R3, ATOH7, CUTA, EPHA5, FSAF1,
MIR568, EP300, MIR4442, RAB29, PABPC4, ATP5IF1, PLEKHG4, ABCG2, ADM, C21orf91, CCDC177, ADCY5, OSBPL3, MIR1260B, MRPS26, COX6A2, CYB5R1, MST1P2, MRRF, MTBP, MRPS16, ERP44, JMJD7-PLA2G4B, EML3, KIAA0513,
CDC42, HNRNPL, PCSK1N, PPCDC, DLEU2, BLOC1S1, AAMDC, IFT25, HCCAT5, NUP58, LUZP6, COPA, PMF1-BGLAP, PLA2G4A, MCM6, HELLS, KLK10, MTIF3, ENHO, EFCAB7, NAPB, ING3, NMT1, MC5R, GPR150,
C2orf69, DNAAF3, DLD, HERC1, BCL11B, FRMPD1, CCDC28B, ECPAS, RAB37, LCMT2, DHRS2, LOC100132891, MBNL2, PEX39, DOCK1, MPZL2, ACTL8, IVNS1ABP, BICD2, LOC399815, GNG8, CDC42EP1, CCDC78, MIR92A1, MIR3651,
LRRFIP2, RASA1, NR5A2, HYMAI, MIR4709, C17orf78, HDAC1, AXDND1, MIR197, PRAF2, NT5C2, LGI4, MALSU1, EXOC4, BANP, H1-4, CTNNA2, DDX46, OTX1, IFI6, MMD, LCE1F, ATG9B, KRT16, CD59,
PPP2R5E, LINC02210, MED8, GTPBP2, PTPN9, PPP1CC, CHI3L2, FERMT3, MAP1LC3C, PTPRS, GDF9, CABYR, AKIRIN2, MOAP1, NPHP4, PPM1K, FSTL1, PSMB7, PTPN13, RABEP1, EIF5, OR2H2, ANGPTL1, ADAM19, MACC1,
PGA5, LOC100130992, PACRG, NOP53, MELK, PRDX1, PANK4, CADM2, PCNA, DROSHA, NUDT6, MLH1, GTF2E1, ATP11A, CCNB1, BOD1L1, CSAG1, C15orf62, TCIM, MIEN1, DHRS7, LOC646938, MIR149, LOC652276, LTBP2,
LRR1, GANC, GPR180, CFAP184, DOK4, MRPS7, APOC1, PLEKHH1, PPA1, COBLL1, KRTAP1-1, PCDHB14, LOC100287792, ERMP1, POLR1D, NCAPH2, PPP2R5D, MTSS1, MDFIC, ATP5MF, KCNQ5, EPC2, TEPSIN, NPPC, DUSP13B,
DHODH, CKAP2, RPP38-DT, PRDM4, RINL, AIF1L, PPM1F, AMDHD1, CALB2, HEXA-AS1, C11orf91, CAPN2, CAPRIN1, CAND2, AP4E1, EYA2, NFATC1, LSM4, IL18BP, GOPC, EIF3M, ADGRG7, CYP20A1, MIR4716, DGAT2,
CPNE4, ECI1, PHF23, RLF, FARSB, RFWD3, CYP2R1, ARHGEF12, CALML5, OMA1, PCDHGA10, AXL, FAM131C, NEK3, CFAP100, PAX5, ARL3, MIR4519, LOC100506469, H3P6, IGSF23, ACTR8, ALDH1A2, PMEPA1, COL6A1,
GORASP2, KIF18A, ATG5, LIAS, ELK4, CACNG5, APH1B, BEGAIN, ODR4, MAPK3, BOK-AS1, COPS7B, CBR1, AP3B1, PFAS, KLF12, MIR1199, FAM227A, FNDC11, ASH2L, IRAK2, DNPEP, PSME3, ITGA2, H2AC8,
ABHD17B, ANKRD20A3P, BTN3A3, PDLIM2, LDAH, PROSER1, CALM2, GEMIN5, HMGXB3, NAT14, HPCAL4, CCNDBP1, BBC3, NEO1, EEF1A2, CRYBB2P1, CSNK2A2, NDC80, NKIRAS1, POLR2J2, PRICKLE4, RANGAP1, PLAGL2, SELENOI, DPP7,
CREB3L4, BMAL2, MATCAP2, NTMT1, BGN, MIR4740, CLPB, LOC256880, TOGARAM2, H2AZ1, PCOTH, PTGS1, BTBD19, INSL6, BCL2L2-PABPN1, KIRREL1, PLIN2, CEP63, TAMALIN, CASP2, LDLRAD4, CD5, IFITM3, KCTD6, LARP1B,
KDM4D, CXCL17, C6orf47, LOC100506688, EFCAB13, E2F2, GCHFR, PEX11A, MYH7B, LY6G5C, DNER, MRPL17, PPIH, CDC7, NR4A3, CRELD1, LNX2, LMAN2L, PIBF1, CFAP221, CTH, LONP2, B3GALT6, HSPB2, CD47,
FBXL4, FAM225A, OGFOD1, LRRC14, C3orf80, RIN3, ERBB2, MRPS18C, HABP4, KRI1, MCEMP1, CD99L2, EXOSC5, ADNP2, GLB1L2, GPR35, AGXT, PICK1, PRMT9, LAPTM4B, LNP1, FTH1, PBX1, MT1DP, AAGAB,
LIN52, PLD1, ANAPC1, LOC100506713, FNTB, FOXJ1, RANBP1, PUF60, PRPSAP2, NDUFC2, B3GALNT2, KCNJ5-AS1, FAM86DP, DUS1L, CLEC12B, COTL1, CXADR, MAT2B, NEK9, IL20, PLCG1, SACK1A, GDPD2, PDE8A, GART,
EMC8, FGF1, EMP1, OR51S1, HELZ, CYP3A7, ORAI2, MYO5B, RHBDD3, BLOC1S5, ASCL1, LOC100128682, REPS1, MESP2, RHBDL2, GATD1, HGFAC, HYAL3, PDSS2, POLDIP2, CD79B, MXD1, F5, MIAT, CHEK1,
MST1R, MRPS24, ANKLE1, BACH2, SLC71A1, POU5F2, PEF1, NOL4, CAMKMT, PRKX, NSRP1, FARP1, MRPS15, CBFB, MARCHF4, EIF3H, NT5DC2, EIF2S3, LMAN1, ALDH6A1, FOXRED1, PTOV1, B3GNT5, MIR139, ESR1,
DDX11L2, DCLRE1A, TLE5, SLX9, ARHGEF39, DDX59, DDX43, BOK, CARINH, DNPH1, RASA4, FAM222A, ARHGAP17, LNPEP, ELOVL3, DCAF12, PGLS, MITF, BIN3, PSMD8, CCDC148, CSDC2, NMNAT3, ENPP2, DIS3L,
LOC100131347, MIR138-1, SPMIP4, MS4A6E, PPIL6, NME6, LIPA, CIROZ, FKBP7, C1QL4, NEGR1, ALG1, KHSRP, PAPSS1, NAA30, APBA3, POLR3C, PARVA, DYNC1LI1, RELT, MIR152, CTCFL, DNAL1, APOBEC1, GNB4,
PLEKHF1, PPARGC1A, CLUHP3, H2AC6, PLIN1, FBXL19, CEP57, MIR2277, FABP3, NUP62CL, KLHL13, PRPF40B, ARNT, ARHGAP27, GFOD2, LOC100630918, DHPS, DEAF1, C19orf47, IFT81, LCN10, MRGPRX4, LYSMD1, ALDH4A1, HCRTR1,
GAS5, FAT4, CYFIP1, DRC3, GAL3ST4, MEGF11, GIMAP6, HNRNPUL2-BSCL2, ART4, NUBP1, B4GALT5, OAZ2, MEN1, MON2, FNDC3A, MIR1243, FNDC8, DLX6, PPP5C, CCDC124, PRR5, NOC4L, CFAP298, HIVEP3, EOGT,
PADI4, GBX1, PLPP2, FKBP1A-SDCBP2, CXXC1, DNAJC9-AS1, MRPL38, MEA1, CEACAM3, IL36G, APH1A, MSRB3, PRKACB, FTX, ADPGK, LMOD1, CCDC116, RGS10, DLGAP5, DIRAS2, ORC1, TMT1B, CYP26B1, CD82, ALLC,
PPP1R35, IFT38, CLSPN, RHOJ, PCOLCE2, FLT3LG, CLSTN1, FBXO25, PVR, AIP, CLDN16, BRWD1, INO80B-WBP1, EBAG9, AASDHPPT, DOCK8, CDKN2B-AS1, CHRNG, EDAR, JAG1, HIGD1A, POPDC1, NRP2, DRAM2, CLDN6,
GIMAP8, LPIN2, LPIN3, RNF2, MATR3, FAM215A, MIR639, RAB21, IGSF9, ATP7B, RNF167, MYO19, CCNJL, EPS8L3, PNRC1, RHOBTB3, IL6ST, CSRNP2, FANK1, PKD1L2, CRH, CUL5, OCIAD2, CACNG7, IL15RA,
POU2AF1, NTN5, IQGAP1, PCBP1, POLR2H, B4GALT4, DCP1B, CASD1, NAA35, HHATL, KIF2A, ABI2, LIN7A, PROCR, BCL3, MCOLN2, LOC284009, DNA2, FBF1, EIF3K, KATNIP, CP, LSM3, BBX, MED29,
HMGN1, POGLUT1, LRRC43, RASSF3, PSMB9, ABCC5, PTPRT, LGALS12, QARS, MIR4540, LINC01590, MIR578, LAMB3, CCNT2, CABIN1, FANCA, PNPLA3, MIR330, FGFBP3, PHF1, GNA12, PSMG1, B3GLCT, FGFR1OP2, TENT5B,
FBXW11, MTHFS, EML1, CNTNAP1, CALR, LINC02817, CDC26, CHRNE, PPFIA1, PLCB1, PTPRM, METTL26, IGHMBP2, GTF2H2C_2, ABT1, LOC730101, KCNK7, ADTRP, EIF4A3, DNAAF1, FBXO42, ADORA2A, POLQ, GINS2, ATP6V1G2,
LOC100130451, CUEDC1, NINL, PFKP, IRF6, NKAIN2, LRRC8A, MIR3155A, PXDNL, AGPAT4, ELOVL1, DNMT3A, AARS1, EXD3, RAB33A, AIFM2, GLUL, GNG11, CHRNA7, CIB1, DNAJC25, ILDR2, FLI1, DDX19A, MYBPH,
CRISP2, CCDC68, CCR6, NAIF1, PLEKHA6, MIR196B, MAB21L3, AMZ2P1, C10orf90, MIR3663, ARL6IP6, GTF2IRD1, NOP16, PPP4C, MAPK8IP3, JMJD7, GUCA2A, LZTFL1, HAPLN1, LEO1, MIR4258, MAP1LC3B, MTX3, MCCC1, LOC100506474,
H2AC20, SLC75A1, LIMK1, KIFC3, PSAP, ITPKC, FASTKD5, C1QC, RELL1, FBXO48, ACSL1, LOC100128531, CPSF4, ENDOD1, DLL1, CENPW, DMAC2L, CDIPT, ASB7, PPP2R3A, PSMA2, RAI14, ARF1, FUT8, GRAMD1A,
HLA-DQA1, PAX2, FBXO34, LOC100128398, PLP2, CGB1, MCM3, JADE3, LINC01465, MAP4K4, HTR3B, NUP35, COPS6, AP4M1, ANTXR1, MYO1D, MYC, MARCHF5, PRRG4, PCDHB5, ACAA1, RASGEF1B, DAP, LPCAT1, CD151,
GCNT2, MTMR6, ADGRA3, ERLEC1, H2BC7, NUDT14, ADORA2B, HAVCR2, DNAJC3, GCLM, ADGRG6, MIR4488, ZNG1A, C2CD2L, FAM24B-CUZD1, AASDH, EFR3A, ARID5B, NPC2, PTK2, CD300LG, IGDCC3, ERBIN, MTIF2, PFDN1,
MYB, NPAT, NRBP2, APPBP2, C8B, CIAO3, ALAD, RFC3, GNAI1, BIRC2, PRSS30P, MADD, ORMDL1, GNPDA2, MIR4659B, FIS1, FAU, BUD31, COA4, CTDP1, NOD2, PLCB3, RNF103, CGB2, C9orf72,
ASPH, OR7E91P, CCNY, LOC100133315, EGFEM1P, LINC02909, LACTB, MAN2C1, PIGW, ARFIP1, CFAP68, CISH, PCDHA5, DDAH1, FZD10, KLHL30, GGA1, FA2H, NIPSNAP3A, KRT18, PALS2, ALKBH8, PELO, LINC00239, H1-10-AS1,
ACP5, MAP7, IFI27L2, NAGLU, CSRP3, NCALD, CD96, NCOA5, CLUL1, DGKZ, PLAG1, COMMD8, P3H1, REPS2, KAT7, ARPIN, GOLT1A, KCNMB4, E2F6, LIN37, ADM2, GIPC3, RAB9A, DHCR7, MIR1247,
RAP1GDS1, PPIL3, COMTD1, LHPP, GATA4, LOC389247, TOP6BL, ASTL, RILPL2, DLST, RGMA, PHOSPHO2, ARPIN-AP3S2, ZFTA, LOC285484, KRT19, POMC, PLA2G4B, C6orf52, FUZ, NBEAL1, BAIAP2, MX1, ANKRD63, BCR,
LOC400958, CIMAP1C, DAPK1, RCOR1, PMS2, MIR3679, NGRN, CDNF, HLA-DRB6, MIR548W, GPCPD1, MTRES1, ESCO1, PCTP, NDUFC2-KCTD14, FMC1, MZB1, NUP210P1, HSPE1, PALD1, CD74, MIR376A1, LOC645513, RND2, MT2A,
LTA, CEP78, INTS7, RNF152, FADD, EIF3J, OIP5, CAPNS1, GRPR, MRPS21, IL2RG, LINC01011, ERP29, EIF3B, FLRT3, CIART, ATPAF1, LRRC1, NBR1, MISP, BRCA2, MCM10, HDLBP, DNAJB9, FABP1,
RIF1, GM2A, FUT4, ATG2A, C1R, GLIPR2, FAM78B, MTMR11, NRON, HIKESHI, MRAP2, PRKCG, ABHD1, CSNK1G3, PXDC1, BNIP1, H4C8, BBLN, LNPK, BANF1, LY6D, COLCA1, CPD, LOC100507250, ACOX1,
PAXBP1-AS1, COA8, FXYD7, MIR603, ALDH1L1, CDC42SE2, CCL3, SLC67A2, KRT39, ANKRD39, ASS1, MRNIP, CIAO2A, AADAT, DBT, LOC100133286, HM13, JDP2, GGA2, AAK1, PTCD1, ITGB3, CCNL1, CNR2, NDUFAF5,
PTPRH, RHOT1, CNST, GPX7, CLMP, AOAH, OXT, FBXW5, LMTK2, FRAS1, EFHC1, PRKAA2, LOC646762, CBX8, MYPN, KSR2, LOC100130987, QDPR, LTB4R, NADSYN1, NPPB, CFDP1, ABHD11, MSH3, NIFK,
DGUOK, CARHSP1, MAGEL2, ENOPH1, MIR345, HAUS8, EMID1, RTL6, HOXA1, OLFML2B, OR5T1, ALG6, DPF3, RAB4B-EGLN2, ELP5, ARID1B, GSE1, FEZ1, RAB31, CCNG2, DNAAF4-CCPG1, FZD5, COA3, AZIN1, KCNIP1

Link: http://www.ncbi.nlm.nih.gov/gene/9126
